# SCF-dependent proteasomal ubiquitin-dependent protein catabolic process (GO:0031146)

Organism: Drosophila melanogaster
Source: FlyEnrichr library GO Biological Process 2018
Set type: genes annotated to a Gene Ontology biological process

Genes (51):
ago, bard, CG11044, CG11658, CG12402, CG12520, CG13085, CG13088, CG13766, CG14891, CG14937, CG15056, CG15412, CG2247, CG30466, CG31633, CG32085, CG32221, CG34025, CG4911, CG5003, CG5961, CG7148, CG7707, CG8272,
CG9003, CG9316, dmpd, Fbl6, Fbw5, Fbxl4, Fbxl7, FBXO11, Fbxo42, FipoQ, fsd, Fsn, jet, Kdm2, mi, morgue, ntc, pall, Ppa, Rca1, Roc1a, Roc1b, Roc2, RYBP, Skp2,
slmb
